# neuregulin receptor activity

Organism: Canis lupus familiaris
Source: Gene Ontology annotations
Aspect: molecular function
Evidence codes: IBA biological aspect of ancestor; IEA electronic annotation

Combining with a neuregulin, a member of the EGF family of growth factors, and transmitting the signal from one side of the membrane to the other to initiate a change in cell activity.

Genes annotated directly (2):
- ERBB4 (erb-b2 receptor tyrosine kinase 4): enables, IEA
- ERBB3 (erb-b2 receptor tyrosine kinase 3): enables, IBA; IEA

Identifier: GO:0038131
Synonyms: NRG receptor activity
Parent terms: is a transmembrane signaling receptor activity
